Compound: GNF-PF-5134
Species: Homo sapiens
Database: DGIdb

Targets (12):
- ADAMTSL4-AS1 (ADAMTSL4 antisense RNA 1): DTC
- BAZ2B (bromodomain adjacent to zinc finger domain 2B): DTC
- CBX1 (chromobox 1): DTC
- EHMT2 (euchromatic histone lysine methyltransferase 2): DTC
- GMNN (geminin DNA replication inhibitor): DTC
- HTT (huntingtin): DTC
- KDM4A (lysine demethylase 4A): DTC
- MAPT (microtubule associated protein tau): DTC
- MPI (mannose phosphate isomerase): DTC
- PLK1 (polo like kinase 1): DTC
- SMAD3 (SMAD family member 3): DTC
- THRB (thyroid hormone receptor beta): DTC
